Set: 19074895-SuppTable4
Species: Homo sapiens
Database: Harmonizome dataset GeneSigDB Published Gene Signatures
Study: PMID:19074895
Link: http://genesigdb.org/genesigdb/signaturedetail.jsp?signatureId=19074895-SuppTable4
Set type: PubMedID
Association: gene-PubMedID associations by PubMedID of publication reporting gene signature
Measurement: association by data aggregation

Genes (34):
ACHE APLNR ARID4A ARID5A BORCS8-MEF2B CEBPB CLU CSH2 DVL2 EFNB1 ESR1 FOXM1 FRZB FZD2 GRM5 IL12RB2 JAK3 JUND KITLG MAPK10 MFAP5 MYF5 MYL2 MYOG NTF4
NUMB PLA2G4B PRKAG3 RXRA SOCS1 SOCS3 SSTR4 STAT1 STAT5A
